Organism: Mus musculus (genes given as human orthologs)
Source: Harmonizome dataset Allen Brain Atlas Adult Mouse Brain Tissue Gene Expression Profiles
Set type: tissue
Association: gene-tissue associations by differential expression of gene across tissues
Measurement: gene expression by in situ hybridization

High expression (928):
ANKS6, GALNS, BAG2, PCSK1N, CCT7, RBL1, SETDB2, TMEM175, IAH1, PRPSAP2, SGCZ, CUTC, MRGPRE, SENP7, PNMA3, SMAD5, MOB3A, POLR1D, PP2D1, SLC35E4, CEP68, MCFD2, ATP2C2, TAF9B, RPS23,
SOX11, ADAMTS1, IPO9, GTF3C2, ZMYM3, SYCE1, PCDHGC4, ATOH1, NAA20, IFT27, FSCN2, CDH2, MTX2, AK2, SLAMF1, MBOAT7, PAPSS1, GSTZ1, GPR35, PLAGL1, FKBP6, AKAP8L, RNF128, EID2B, KIAA1328,
TCEA2, TEAD2, C11orf91, LARS2, ZNF580, ULK3, ASB4, FOXB1, KCNE3, RCCD1, GASK1A, SWI5, RNASE2, IL10RB, INTS3, VPS52, NIPAL4, AGRP, KISS1, FHL1, TSTD1, ESYT3, FGF3, NLGN2, RP1L1,
SLC49A4, CD8B, DONSON, ACIN1, PDILT, FTSJ3, DCAF12, PRSS50, CNN2, S100PBP, RABL2A, RPL21, DDX55, SSR1, EPB41L4B, HSD3B7, FAM227A, STARD3NL, SYT5, ETS2, MS4A8, ZMYM4, TRA2B, OAF, CRABP1,
C2orf68, KMT5B, MACROH2A1, MAST1, KLHL10, METTL22, GPR101, TSPAN12, SPEM2, CROCC, TMX1, MSRB2, DNAJC17, LRCH1, FEZF1, CDHR2, MAP3K19, GDPGP1, SCRG1, TNFRSF19, NR0B1, ZMYM5, CFAP58, NLRC4, SRSF1,
ZFYVE27, DOCK7, CCDC15, GPR171, RPL30, SBSN, GCK, CDK5, TCEA3, DYNC2H1, PSMB4, CPA4, MOV10, RSPH3, CISH, NR5A1, MEOX2, DNAAF2, C14orf180, EIF4E3, KEAP1, GTF2H2, TUT1, XRN1, DRAM1,
DNAJC16, TYR, GTF2I, STARD7, GPX3, PKP3, LEPR, RER1, SCN7A, GFRA3, CCDC8, ZFP64, OMP, RAD51B, GNB2, NXPH3, PPM1N, PXYLP1, ATIC, TRRAP, RPL5, USP22, MAGEL2, FAM117B, PSMB11,
RMDN2, NYAP1, ESR1, CSN2, HYAL3, PNLIP, QPCTL, DNAH1, TRO, CRX, AKR1B10, PRKACB, KRT1, USP27X, ATG16L2, FAM193A, RHBDD1, PLAC8L1, BRWD1, ERO1A, RPS27L, SURF4, IL17F, CBLC, POPDC1,
N4BP1, CBX5, BLK, POLDIP3, MARVELD3, IRF8, SELPLG, MAN2C1, TFCP2, AATF, FRAT1, GLYR1, PIK3C2G, SPINT2, DPEP2, ISL1, PLK4, GPR45, CFAP77, RPS2, ZDBF2, GUCD1, BANK1, MTNAP1, HDC,
ADGRE5, MINDY4, CYP21A2, MED21, CIMAP2, SGPP1, SRSF2, HINT2, MESD, TRMU, TP53RK, FOXJ2, ITGA10, MTM1, CMIP, RAB9B, MXD4, FUCA2, STX3, ERG, FCER1G, ABTB1, RPL3L, CFD, GNB3,
SLC12A4, MEMO1, ANAPC5, KDM5A, GPR174, TMEM179, LY6D, NTRK2, CALB1, ERP29, TOP3A, CNFN, NKTR, SMARCA1, F8, ADAM29, SLC39A9, CCDC138, ADIPOQ, PAM, PRRC2C, LSM14A, DDX39A, IRGQ, PLA2G6,
DYRK1A, HSPB7, RNF138, SOX12, SENP6, CERS5, PDIA6, IFT81, IDO1, NLRP5, GAS2L1, XIRP1, ATP8A1, SDC2, LANCL1, ITIH3, SEMA4F, TAC3, CST5, RPS12, WDR44, ARMC10, RAB2A, UGT2B10, SERPINA3,
TNPO1, MKI67, PRMT1, PPAN, ZNF43, IGFBPL1, PEG10, MTHFD2L, RPS24, RIC1, UTF1, SLC5A3, KLHL34, HSPA13, MRGPRX2, PMCH, SETD5, TUB, EGF, PRSS33, HAND1, GABRB1, RPS19, NPDC1, BUB3,
GTSE1, TTC8, ANKRD34A, TMEM247, RTL5, QTGAL, GLO1, RPN1, TP53, LINGO4, RACK1, PLXNC1, TTC3, CDKN2C, CST11, AR, GPC4, VSIR, ANAPC4, FAM53C, OSGEP, GARNL3, TTC4, NOP58, BTG3,
DPH2, FAF2, CHD2, ODAD1, KRABD3, GATA2, GLOD5, GRB7, BSX, NOP56, LGALS8, BCL2A1, GPLD1, TMEM106C, PSME1, CEP15, AGBL2, LYPD3, SARAF, EFNA5, HACD1, EBPL, OR56A3, CCL24, CAPNS1,
GZMK, CUL7, TTC39A, RRH, ARHGDIA, GHRHR, CYBB, VIL1, AMIGO2, LONRF3, RPL23, PFDN5, HM13, YME1L1, AMY2B, NENF, GDPD2, BRD1, KLHL36, STX16, ASPM, CLPTM1, NOTO, RFXANK, HUWE1,
RPS25, HOXD10, FNDC9, FNDC3B, FBXO10, HPX, WDR6, TMEM67, EMC6, OS9, ZNF250, CTH, RNF121, PLD3, RCN1, RNF135, HPS1, TRABD, SDC4, BYSL, GATA5, ORMDL3, SCAMP3, LY9, PUM3,
GSX1, RNF151, PODXL2, IGSF1, DUSP11, LYG2, N4BP2, BCL3, OBI1, SIGLECL1, TTC24, BRCA1, LSM12, PCDH17, PPP1R14C, C19orf38, TMEM9, PCNX4, ADAMDEC1, GPR50, ZNF551, LCA5, LTC4S, SLC13A5, TEX22,
BEAN1, SPTLC3, ARMCX3, PLEKHM1, PACC1, CASP3, PCSK1, CD86, ZNF764, TARS1, REXO2, LGALS12, TMEM89, TLE2, CACNA2D1, EXOSC10, KIF4A, HOOK3, IL27RA, SLC17A9, KIDINS220, NPTX2, A1BG, AIMP2, PRMT6,
ASB15, EIF3M, TMEM160, AMT, FAM32A, MARVELD1, MORF4L2, TMEM179B, LY6H, FBXW5, AARSD1, APEH, CD200, DHX34, WDR27, PGRMC1, OVGP1, CARTPT, PMVK, TRIM27, MAJIN, PCDHGB5, MICU2, GCC1, SHISA2,
PEX12, BIRC3, AKAP8, ADCK5, SEC61B, FZD8, DPM3, PUSL1, IL4R, CITED1, SLIT2, RRM2B, FGG, C18ORF21, PTPRN, ORMDL1, NUP210, PARP12, RPS11, RPL37A, TMC4, IKZF4, IST1, SOD1, AFF4,
EXOC3L2, DCLRE1B, SIRT4, LRRC45, BAIAP3, MFSD2A, TRMT2A, POMC, ZNF519, B4GALT4, DRC1, LANCL3, GABRQ, UBD, DICER1, LCA5L, GJD4, SCAMP4, CCNC, CD300LD, TBPL2, SLC22A13, ELP2, ZFR, MAFK,
TMEM176B, LIN28B, SLC6A6, GAL, PKP1, SMTNL2, EMC3, ALPK3, POLR2M, RASA1, TOMM20, SYNPO2L, GPR85, AADAT, FAM217A, ACP1, CRTC3, ZNF346, HOXA3, PTBP1, RIOK3, LMO4, RD3, USP11, TCTN2,
TTLL6, RABIF, NFRKB, RPS10, EPOR, ASCL2, GPER1, FAM20B, TBC1D10C, CD99L2, P4HA2, CDC7, LIMK1, MAPK1IP1L, ZNRD2, NPY2R, CDK20, CTXN2, ILK, NRARP, PRPH2, LOC102723903, TOB1, NYNRIN, ZHX2,
HDGFL3, GTF2H3, RFX7, LIN7C, GGA2, COL19A1, HSPA1L, CDC14A, SNU13, PGR, SPTSSA, TM9SF4, GRHL2, CD63, ZCCHC12, NXPE2, SEC61A2, USP9X, DBN1, SAMHD1, ABCD1, LRPAP1, ATAT1, SYTL4, CPNE3,
RPS26, ANKRD2, RHOF, NXF1, RGS3, SLC16A10, KMT5C, TMTC4, TMEM171, MOSMO, ECEL1, KCNA5, ITLN1, ADGRG1, BMP10, MMAA, SPATA24, KRT17, CHST7, SETDB1, MASP2, XBP1, PLA2G10, RPS6KA6, LOC102723899,
EPM2AIP1, IL6R, BTBD7, TIMCC, NOTCH4, HERC1, RALA, C5, GC, ATXN7L1, GRIN2D, PKN2, SCG2, TMED3, HSD11B1, HPDL, COP1, NDRG2, ARHGAP27, DAPL1, TNRC6B, MYCBPAP, EDN1, USP29, RIPK3,
ADCYAP1, IFNLR1, WDR73, ACER3, ACADVL, GCA, GPAM, ALG5, DLK1, MPZL2, STXBP2, COL4A3, NEURL3, SULT1C3, SSH3, RPL35, NLRP9, PCBD1, BNIPL, AGL, ADISSP, ZBTB12, CHMP2A, DCDC1, SLC35F5,
C9orf40, DCAF7, CRB1, MTRF1L, HADH, ADRA2A, MRPS34, CRELD2, TM7SF3, ARHGAP36, DMBT1, GRIK1, SLC67A1, WNT7B, PHF1, GET1, PSME3, COQ8B, MAPKBP1, EPS8L1, GPC3, P2RY14, AREG, BBS10, TRIM56,
KRTCAP2, TMEM183A, FASTKD4, TEX9, TEKT1, HP1BP3, AVIL, PTPRA, SCAP, THUMPD1, CDH13, PRPSAP1, TENT5A, GNPNAT1, COX17, FAAP100, ACCS, SERGEF, HNF4G, FAM216A, CRYBB1, EPCAM, DDX19B, ERN1, CASP6,
DLEC1, MED27, CYP1A1, RPL35A, MAK, RNF38, ITGAM, SERPINB9, CCN4, MFAP5, GNG4, ARL4A, WSB1, PNN, CLHC1, RAD51, MKRN1, KIF17, TGDS, MEN1, TIGD3, PSMB10, DNTT, IP6K2, NGB,
KIAA0753, FAM90A1, EIF4A3, LILRA5, TSPAN3, CXCL10, TAGLN2, MLC1, RBM12B, CSPP1, CAMK1G, ANKRD10, EEF1G, SLC44A5, HOXA4, ACP2, RRP12, MYOZ1, GDPD3, DISP3, CHAF1B, GRB10, RTCB, MROH7, ALG14,
TOMM6, CBLN1, WDR55, RPL8, RFC1, MACIR, TGFBR1, SFPQ, AADAC, DDX39B, GPRASP3, MAD1L1, MTMR9, RPL15, CADM1, OSTC, UNC5D, RMDN1, SUFU, FXYD6, ACOT12, DYTN, CSTA, MAGEH1, NNAT,
VAT1, CEP112, PDE6H, PLCD1, CYP26A1, ITK, WNT5A, ERMAP, ASAH1, LRR1, MATN4, MORN1, UFSP1, MSLN, SLC1A4, FASTKD5, GTF2H1, BAZ2B, HMGB4, CALCR, HDAC6, IL4, CLIC6, SSTR1, ABCC9,
CCNB1, ZC3H12A, TRAPPC12, SECTM1, FOXL1, SIRAL2, FGF23, FCRLA, FZD5, BTNL2, KRTAP13-2, CD180, FBXO17, CFAP410, NRM, C1QB, DYNLRB1, TIMP2, CCDC80, GSTM2, TMEM164, ASCC2, SREK1, HOOK1, SPEF2,
SIGIRR, COL22A1, MTERF3, ISYNA1, SP4, MPZL3, FERMT1, FAM161A, BMP15, DNMBP, ILKAP, ARG1, GSX2, SLC37A1, CPB1, MARCHF7, PHKB, CYP4F22, RPL10, RAB11FIP3, FGFR4, WRAP73, CD1D, GRIK4, ZEB1,
WBP4, PTPRO, C22orf23, BLCAP, ALDH2, PCDHGC3, FGD6, ACSS1, DNAJC11, SIX3, KATNBL1, KANSL3, SMC5, LZTFL1, CFAP44, CNN1, CFAP418, TDRD1, GOLGB1, MTIF2, PPY, RCAN1, FAM50A, HMGN1, RNH1,
ITGB1BP1, PICK1, MPDU1

Low expression (660):
SLC25A53 IFI16 ITGA9 KCNK6 TKTL2 IL13 AFAP1 JMJD4 TMEM230 MS4A1 AIFM1 PC KLHL38 CHIT1 TGS1 EHBP1 UBE2G1 STK10 MAP3K13 OVOS2P SLC51B ITGBL1 ADCY9 CLGN GNAT3
GPR160 ADGRF3 KRT222 C5AR2 DDIT4 TAX1BP3 TMEM52B MRE11 PRR16 LGI2 LRRC8E VWA3B SGK2 ZWILCH RECQL GCDH PFN3 EIF2AK3 SKP2 ZNF804A PACRG MGAT5B MINDY3 KCTD18 LTB
NAIF1 DEPDC1B PYROXD1 LOC100129520 NEK6 TMEM106A IER5 ACTG2 HKDC1 UBE2W UNC50 CENPH IRAK1BP1 ANKMY1 LPIN3 ACBD6 RASGEF1B TTC39B RASGRP4 CXXC5 LRRC8B HEG1 CCDC33 SORT1 PABPC1L
SPRY3 RHOU PPP3CC KDM7A POLRMT MFAP4 TAS2R4 PRKCD NCAPD2 ENTPD7 GCM1 HOXB5 INPP5J TMEM256 FBXW7 B4GALNT3 IGFBP2 CCDC85B ZNF707 STK38L G0S2 NAA50 CYP1A2 RGS7BP NOX3
ABLIM1 OARD1 TUFT1 SCAMP2 HEATR3 FURIN ARC TTLL11 FMR1 TTC21A TMEM170A TAS2R38 RAB7A PKIB STAT2 NEFL MYOF THAP12 PAX5 APOB SPA17 MYO5C TREML2 MRPL53 SPIRE1
KLRD1 HAS3 ANKRD34C SERPINA5 BCAS2 MAP3K14 OXR1 ZKSCAN3 NRIP3 TPPP2 TMC2 ADCK2 PPIB ARAP3 CARF MKNK2 GXYLT2 PPHLN1 PDE12 EID2 KCTD6 ABCA5 KLF13 EIF2A SPATC1
RIPK1 GPR155 LDAF1 CEP85 LCP2 KHDC4 CYTH3 SUN2 HS6ST1 TTC9 FOXI2 NUDT22 AK9 ITGB4 CPLX1 ST8SIA5 PROS1 CIT TBXA2R MLLT6 TMEM185A ADAMTS7 MYO6 PGP PIGB
MED12 GTSF1L H2BC7 HEXIM1 POLDIP2 DPY19L1 TRIOBP ADAP1 ATP2B2 KLK8 TLR5 C16orf46 CABCOCO1 OCA2 DGKZ ACVR1 TTC28 MCU CENPI ARL14EP KDM5C SLC75A1 EPN3 REPS2 DCBLD2
VTI1A NPR3 BLM XYLB AHCYL1 EGLN3 PRRT3 TAF1C HOXC5 RNF220 CKM AREL1 ADRA1D FAM131B RGS6 SCN1B NPAT POFUT1 ZNF212 RAPGEF1 SS18L2 TSSK1B CFAP57 HNRNPH2 HS1BP3
GAPDHS NDUFAF4 TM4SF1 C15orf61 MAGEA10 PRSS58 PGBD5 CDK11A ANGPTL6 DLGAP3 OR6K2 SFMBT2 GPD1 TPRKB MED23 FABP2 USP31 KCNG4 C11orf87 NMUR1 OPA3 PIN1 DIPK1A TBL1XR1 PSMB3
IFT70B SUCNR1 HCFC1R1 GSTK1 MVP RASA3 IGF1R MGME1 LSM14B DIO1 CDYL BAG5 ATG4C SARM1 AADACL4 NOD2 RNF146 MROH6 KCNA6 FLT4 VGLL3 GNAL PLEKHO1 PCYT1B ASAP2
DEXI AGAP3 DDR2 CTNNA2 ANKRD33B YBX3 PEDS1 POLR3G LRRC59 RPAIN TRADD NRN1 CRLF1 CACNG3 POLR1E THOC7 TCAP CCDC87 TRMT2B BRAF RDM1 MOB1B RPF1 PXMP4 JAKMIP2
EHD1 TMEM151A CORO1B ANAPC11 TFIP11 ANKRD12 FCER1A TRIM37 SLC17A7 PPARGC1B PPP1R14A APOL2 DDX28 TRIM54 YRDC FRMD5 GPR157 AQP11 PTPRU TMEM11 INSR ST3GAL6 C1QTNF5 TLK1 INSYN1
F2RL3 PDCD10 HEPACAM2 ATF6 CNTNAP1 ANKH WDFY2 GPATCH1 PNPT1 PRKCB RIMKLA TRNP1 QRICH1 GID4 ESF1 WDR36 ERBB3 PATJ MGST3 HPGDS SYNJ2 DHX38 KCNJ12 GRID2IP TAMM41
TMTC2 C6orf120 KIF27 TCHHL1 GPR63 RNF145 FBRSL1 FAR2 CHDH COQ3 CD40LG TPD52L3 RAB33B MYO18A TM2D1 OTUD7B PRP4K RNASE6 TSACC SMIM1 DESI1 DPH1 MAPK1 PURB CKB
GUCY1A2 CACNG7 PCNX2 SYT7 CYP2R1 HMX2 TMEM98 MIDEAS KCNC3 THEM6 CRPPA ANKRD53 UBALD2 KCNAB3 SACK1A ADAM23 FBXO9 GPR150 RBM26 PTN PARD6A C1orf216 TK1 DCP2 IER5L
COL5A1 PHACTR3 HHATL TRMT1L RASSF3 TSFM RNFT2 FBXL9P NREP ASB10 PTPRE SYNDIG1L CCDC102A HACE1 NABP1 ORC1 PCF11 RASSF5 TTC36 CHST14 CFAP69 TIGAR MECR STEEP1 SHROOM2
PLCH1 CLMP RANBP17 NDUFB3 PEX5L TRMT13 RTF2 HAPLN2 EPM2A DCUN1D3 KCNA1 PLXND1 MAP1LC3A ATP6V0D2 CCDC70 TCF23 PLPP6 COL14A1 KLHL6 ARHGAP10 TAF3 FRS2 CPAP HAAO TIMM10
TRAPPC1 MEGF9 STAR EML4 CCDC14 PCOLCE ZNF526 EIF5B MRPL46 OTUB2 C16orf90 KRT4 MARCHF5 RETREG3 ERAL1 CTR9 TYW1 RHOBTB1 UBE4B TP53INP2 LMNB1 CPEB3 FAM168B NFIA SPATC1L
UBE3C DPP7 FHDC1 PDE6C CNIH4 CEP76 ITGA6 MZB1 SNX17 ZNF668 NPHP4 S1PR4 KLHDC7A AGFG1 ERICH1 INSC ABO RNF4 CDK6 CACNB4 SSUH2 SLC25A37 JPH1 PYGO2 RPS19BP1
UBA1 PEX10 PTCD3 C8orf34 PRKCZ CCNE1 CLEC4D GLRX DDX46 DGKE CYTL1 ZBTB42 NGF MYLK4 KRT75 CBLB MED24 ADGRG2 GHITM ADORA1 FBXW9 TRAK1 CBX6 CPM ABHD6
KLHDC1 MAGI3 HOXD1 ASIC4 NXT2 GGH MYBL2 CPA2 ASPRV1 TBC1D30 EPHA10 UQCRHL LAMC3 SEH1L IFT20 TFAM ROBO4 ARL6IP6 KBTBD12 MYO1D NPAS4 GAPDH AHDC1 BOP1 NKPD1
PLS1 LOC390937 EML1 LYST NOL8 CADPS GTPBP1 MMP23B ATRX SPDL1 ASB13 RXFP4 HAGH VIRMA HMGCR TMPRSS12 EXOC3L1 CNTN2 AMTN TOMM22 LATS2 KCNMB2 NDUFV1 AMBN YIPF1
SLC26A9 NUDT19 KIAA1217 C17orf67 ASAP1 RAB11FIP5 FGFBP3 TRPM8 SGMS2 COQ5 MED26 EXTL2 SGCA PIP4K2C CAP2 MICALL1 ZNF317 FANCA SF3B5 AMDHD1 ZBTB38 SLC13A4 TFF1 TULP1 PDHB
BCO1 CHM GLS2 KCNV1 RIOX1 SCN8A TRIM14 GOLGA1 SORBS1 SCN1A ZNF688 TXNDC8 GTPBP3 CKMT2 TSPO FLNC SERPINA7 ZNHIT1 MRS2 KLRG1 MAP1LC3B TTLL4 SPATA25 CERK STARD3
ABCC10 CUL3 EPHX4 LIN52 CPN2 ASAH2 RALGAPA1 SEPTIN2 CCT8L2 PMEL RBAK CHCT1 SEC13 ECSIT ACOX2 OSGIN2 SAP30L PTTG1 INF2 TMEM26 FGF18 ERRFI1 C4orf36 RNF103 SMAD4
CAMK1D ENO3 SURF2 LPAR3 ARB2A ZNF469 FNDC5 LIMCH1 VPS36 ACBD5

Set: Dorsomedial nucleus of the hypothalamus, ventral part
